TAF7
Homo sapiens, Harmonizome dataset Pathway Commons Protein-Protein Interactions

TAF7 RNA polymerase II, TATA box binding protein (TBP)-associated factor, 55kDa. The intronless gene for this transcription coactivator is located between the protocadherin beta and gamma gene clusters on chromosome 5. The protein encoded by this gene is a component of the TFIID protein complex, a complex which binds to the TATA box in class II promoters and recruits RNA polymerase II and other factors. This particular subunit interacts with the largest TFIID subunit, as well as multiple transcription activators. The protein is required for transcription by promoters targeted by RNA polymerase II. [provided by RefSeq, Jul 2008] (NCBI Entrez Gene Database, 6879)

Link: http://www.ncbi.nlm.nih.gov/gene/6879
Set type: interacting protein
Association: protein-protein associations from low-throughput or high-throughput protein-protein interaction data
Measurement: association by data aggregation

Genes (125):
RBBP5, POLR2F, AFF1, TAF1B, RUVBL1, MAP1LC3B, MED13, KMT2A, E2F6, THRA, CPSF1, IKBKG, INO80C, UBC, MED18, POLR2I, CDK19, MED15, ELL2, KANSL1, MED11, KDM5A, ZSCAN1, TAF10, USF1,
UHRF2, TAF12, MED26, ELL, MED17, TAF2, CDK7, TAF6, CDK9, FAU, POLR2L, MED14, CDK8, ERCC1, TAF1, RNF2, LAS1L, KAT2B, CHD8, YY1, POLR2K, MED27, ETV4, CCNT2, MED23,
TAF13, ING1, YWHAE, TRIM24, CHD1, PHF8, MED20, MED25, TAF4B, TAF11, TRRAP, TAF9B, SP1, GATA1, MED29, MED1, BACC1, MED8, WDR5, MCRS1, VDR, RUVBL2, POLR2E, MED12, TAF5,
MED6, MED7, POLR2H, CTF1, CCNT1, TEX10, ASH2L, TAF8, CCNC, MGA, H3-4, MED31, MED28, KAT8, HSF1, MED13L, ELL3, LEO1, SETD7, MED21, MED4, EAF1, TAF4, POLR2B, TAF3,
RBM6, TAF15, PRPF31, SENP3, TAF9, TRIM22, POLR2G, BPTF, POLR2D, MED10, EAF2, NRF1, POLR2A, PELP1, ING2, PHF20, MED9, POLR2C, TBP, MED16, SUPT3H, AHR, HCFC1, MED19, POLR2J
